Organism: Homo sapiens
Source: Harmonizome dataset DisGeNET Gene-Disease Associations
Set type: disease
Association: gene-disease associations curated from genetic association studies
Measurement: genetic association by data aggregation from genome-wide association and other genetic association studies

Genes (43):
- CDK4 (cyclin dependent kinase 4)
- PROM1 (prominin 1)
- TFPI (tissue factor pathway inhibitor)
- CCL2 (C-C motif chemokine ligand 2)
- IL2 (interleukin 2)
- CCKBR (cholecystokinin B receptor)
- H3-3A (H3.3 histone A)
- CD70 (CD70 molecule)
- STOML3 (stomatin like 3)
- TTC4 (tetratricopeptide repeat domain 4)
- BRAF (B-Raf proto-oncogene, serine/threonine kinase)
- PIK3CA (phosphatidylinositol-4,5-bisphosphate 3-kinase catalytic subunit alpha)
- AIFM1 (apoptosis inducing factor mitochondria associated 1)
- AIF1 (allograft inflammatory factor 1)
- CYP3A4 (cytochrome P450 family 3 subfamily A member 4)
- MGMT (O-6-methylguanine-DNA methyltransferase)
- PIK3CD (phosphatidylinositol-4,5-bisphosphate 3-kinase catalytic subunit delta)
- H3-3B (H3.3 histone B)
- PIK3CB (phosphatidylinositol-4,5-bisphosphate 3-kinase catalytic subunit beta)
- FREM2 (FRAS1 related extracellular matrix 2)
- TP53 (tumor protein p53)
- SOX2 (SRY-box transcription factor 2)
- PLAU (plasminogen activator, urokinase)
- AKT1 (AKT serine/threonine kinase 1)
- TNFRSF6B (TNF receptor superfamily member 6b)
- CTNNB1 (catenin beta 1)
- PPIG (peptidylprolyl isomerase G)
- PTEN (phosphatase and tensin homolog)
- ESR1 (estrogen receptor 1)
- PDGFRA (platelet derived growth factor receptor alpha)
- MDM2 (MDM2 proto-oncogene)
- GFAP (glial fibrillary acidic protein)
- GJA1 (gap junction protein alpha 1)
- TSPO (translocator protein)
- PIK3CG (phosphatidylinositol-4,5-bisphosphate 3-kinase catalytic subunit gamma)
- ADAM17 (ADAM metallopeptidase domain 17)
- IDH2 (isocitrate dehydrogenase (NADP(+)) 2)
- LHFPL6 (LHFPL tetraspan subfamily member 6)
- TNFRSF12A (TNF receptor superfamily member 12A)
- CCK (cholecystokinin)
- VEGFA (vascular endothelial growth factor A)
- IDH1 (isocitrate dehydrogenase (NADP(+)) 1)
- DCK (deoxycytidine kinase)

Gene list: Adult Gliosarcoma
Link: https://www.disgenet.org/browser/0/1/0/C1541317
